Organism: Mus musculus
Source: DIANA-TarBase v9

Targets supported by HITS-CLIP (179):
A130010J15Rik, Abi1, Abl2, Adk, Adnp, Ago3, Agps, Ank, Ankrd26, Ankrd50, Aplp2, Arb2a, Arf6, Ash1l, Asph, Atf1, Atp11a, Atp6v1a, Atp9b, B230219D22Rik, Bcl2l1, Bltp2, Calm1, Camkk2, Capn7,
Cav2, Ccar1, Ccdc88a, Cd200r1, Cd44, Cdh2, Cited2, Clasp2, Cops2, Coro7, Cpsf6, Cse1l, Ctnna1, Cttnbp2nl, Cux1, Dag1, Dcaf10, Dctn3, Ddi2, Ddx46, Dock2, Ecpas, Ep300, Ep400, Epas1,
Fam53c, Fem1b, Flnc, Fos, Fosb, Fsd1l, Fubp1, Gm20716, Gm45140, Gnas, Gpam, Grpel1, Herc2, Hivep1, Hsdl2, Huwe1, Ikbkg, Il6ra, Incenp, Irs2, Isy1, Jmjd1c, Kat6b, Kpnb1, Lgr4,
Lrp1, Lrrc59, Luc7l3, Macroh2a1, Manf, Map3k1, Mapk6, Mat2a, Mbd2, Mbnl2, Med1, Mef2d, Mon2, Morc3, Msantd4, Mxi1, Myh9, Myo1e, Nav1, Nbeal2, Nebl, Net1, Nf1, Nfkbia, Nin,
Nlk, Nptn, Nup205, Nup98, Obscn, Paip2, Pcca, Pcf11, Pde4a, Pdgfb, Pfkfb3, Phc3, Pias1, Plaa, Pmp22, Ppp1r3a, Ppp3cb, Prpf8, Prr12, Psmd8, Ptbp3, Ptprc, Qrich1, Rab3gap2, Ralgapa2,
Rap1gds1, Rbms1, Rc3h2, Rchy1, Rnf213, Rragc, Rxylt1, Sdad1, Selenot, Sepsecs, Setd5, Sf3b1, Shb, Sin3a, Slc12a6, Slc39a3, Slc7a8, Slc9a6, Smg7, Spag7, Sptbn1, Srsf1, St3gal3, Sufu, Svil,
Taok1, Tcf4, Tecpr2, Tet3, Tln1, Tmem106b, Tnfrsf11a, Tnrc6a, Tnrc6c, Topors, Tpr, Trim11, Ubr4, Uhrf2, Upf1, Usp34, Usp7, Vps11, Vps13d, Vwa8, Wdfy3, Wdr91, Wnk1, Xylt2, Ywhab,
Zbtb1, Zfp106, Zfp638, Zscan26

Targets supported by qCLASH (1):
H3c2

microRNA: mmu-miR-191-3p
